Organism: Homo sapiens
Source: CellMarker 2.0
Tissue: Olfactory neuroepithelium
Condition: normal

Marker genes (1):
- SOX2 (SRY-box transcription factor 2): experiment (PMID 32066986)

Cell type: Basal cell, Olfactory neuroepithelium
Cell Ontology: CL:0000646
Papers: Single cell analysis of olfactory neurogenesis and differentiation in adult humans. Nature neuroscience 2020 (PMID 32066986)
